Gene set: Post-transcriptional Regulation of Gene Expression (GO:0010608)
Species: Homo sapiens
Database: Enrichr library GO Biological Process 2026
Set type: genes annotated to a Gene Ontology biological process
Resource: http://www.geneontology.org/

Genes (62):
- DUS3L (dihydrouridine synthase 3 like)
- QTGAL (queuosine-tRNA galactosyltransferase)
- APP (amyloid beta precursor protein)
- ZC3H7A (zinc finger CCCH-type containing 7A)
- TDRD7 (tudor domain containing 7)
- ZC3H10 (zinc finger CCCH-type containing 10)
- TRIM71 (tripartite motif containing 71)
- ELP4 (elongator acetyltransferase complex subunit 4)
- NOLC1 (nucleolar and coiled-body phosphoprotein 1)
- ELP2 (elongator acetyltransferase complex subunit 2)
- METTL16 (methyltransferase 16, RNA N6-adenosine)
- PUM2 (pumilio RNA binding family member 2)
- PCIF1 (phosphorylated CTD interacting factor 1)
- MEX3D (mex-3 RNA binding family member D)
- YTHDC1 (YTH N6-methyladenosine RNA binding protein C1)
- PER1 (period circadian regulator 1)
- ATXN2 (ataxin 2)
- GCNT2 (glucosaminyl (N-acetyl) transferase 2 (I blood group))
- MTPN (myotrophin)
- GIGYF2 (GRB10 interacting GYF protein 2)
- RC3H1 (ring finger and CCCH-type domains 1)
- GEMIN5 (gem nuclear organelle associated protein 5)
- NUDT21 (nudix hydrolase 21)
- ELP3 (elongator acetyltransferase complex subunit 3)
- LARP4 (La ribonucleoprotein 4)
- ELP1 (elongator acetyltransferase complex subunit 1)
- FOXO3 (forkhead box O3)
- ALKBH5 (alkB homolog 5, RNA demethylase)
- GCN1 (GCN1 activator of EIF2AK4)
- EIF2B4 (eukaryotic translation initiation factor 2B subunit delta)
- METAP1 (methionyl aminopeptidase 1)
- EIF4E (eukaryotic translation initiation factor 4E)
- MSI1 (musashi RNA binding protein 1)
- EIF2A (eukaryotic translation initiation factor 2A)
- ZNF385A (zinc finger protein 385A)
- SPOUT1 (SPOUT domain containing methyltransferase 1)
- PARP9 (poly(ADP-ribose) polymerase family member 9)
- ZC3H7B (zinc finger CCCH-type containing 7B)
- ATG14 (autophagy related 14)
- ENDOU (endonuclease, poly(U) specific)
- MSI2 (musashi RNA binding protein 2)
- PKP3 (plakophilin 3)
- DDX25 (DEAD-box helicase 25)
- QTMAN (queuosine-tRNA mannosyltransferase)
- PUM3 (pumilio RNA binding family member 3)
- NAT10 (N-acetyltransferase 10)
- CELF1 (CUGBP Elav-like family member 1)
- MATR3 (matrin 3)
- RBM3 (RNA binding motif protein 3)
- NANOS1 (nanos C2HC-type zinc finger 1)
- PUM1 (pumilio RNA binding family member 1)
- NANOS3 (nanos C2HC-type zinc finger 3)
- TCOF1 (treacle ribosome biogenesis factor 1)
- CYFIP1 (cytoplasmic FMR1 interacting protein 1)
- MRPL1 (mitochondrial ribosomal protein L1)
- RBM4B (RNA binding motif protein 4B)
- ELP5 (elongator acetyltransferase complex subunit 5)
- ELP6 (elongator acetyltransferase complex subunit 6)
- METTL18 (methyltransferase 18, RPL3 N3(tau)-histidine)
- LARP1 (La ribonucleoprotein 1, translational regulator)
- MAPKAPK5 (MAPK activated protein kinase 5)
- MRPL4 (mitochondrial ribosomal protein L4)
